# Laterodorsal tegmental nucleus

Organism: Mus musculus
Source: Enrichr library Allen Brain Atlas
Set type: genes expressed above or below the brain average in a brain structure
Resource: http://www.brain-map.org/

Up-regulated or higher (398):
Tbpl2, Tmem192, Bola1, Kcne3, Dcaf5, Rabep1, Ubxn10, Tmed10, Gkap1, Dguok, Cd180, C14ORF119, Nt5c1a, Cfap100, Rrp15, Vhl, Akr1b1, Gpx1, As3mt, Sp8, Rdm1, Evx1, Traf7, Foxj1, Ddx11,
Slc7a7, Styxl2, Corin, S100a13, Cgref1, Hspa13, Ccdc97, Ttll8, Als2, KIAA1024L, Cbfb, Dsg3, Acly, Slc30a4, Fads2, Ebf4, Igf2r, Dennd2c, Enkur, Lax1, Map3k8, Selenon, Ugt1a6a, Tmem212, Nudt16l1,
Dbh, Tmem67, Tmem8b, Rdh11, Ttc16, Slc2a1, Ccdc89, S100a8, Ssr1, Ddx3x, Ovgp1, Tcn2, Spag6, Fam149a, Crip3, Phox2a, Aida, Odam, Ttc29, Klhl38, Snx30, Scml4, Mkrn3, KIAA1324L, Maoa,
Tmx1, Rnf111, Tmem201, Tonsl, Rtl5, Tnfsf18, Sec24a, Pygb, Krt4, Uap1l1, Ston2, Anxa10, Isca2, Parn, Serac1, Rps17, Chrna1, Tcta, Ift81, Brca2, S100a9, Asl, Galntl5, Pygm, Gpr62,
Bmp6, Yes1, Myo7a, Lrrc46, Gyg1, Cdh22, Slc23a3, Pfdn4, Rgs17, C6ORF118, Gtf2a1l, Spcs2, Hmgcll1, Tmed3, Trim66, Bche, Ripk2, Samhd1, Tmtc3, ADH1C, Nenf, Chrac1, Igf2, Cldn1, Vamp4,
Trmt112, Glb1, Rp1, Bbs5, Rlim, Sc5d, Casp9, Fdft1, Prkar2a, Zfp622, H13, Isyna1, Sycp2, Sri, Ngfr, Rcan3, Capsl, Spag4, Cda, Tnfsf13, Ccdc78, Ate1, Dao, Fan1, Spata18,
Taok2, Mybph, Slc35e3, Bloc1s1, Rtp2, Hacd1, Vegfb, Btbd7, Maob, Csgalnact2, Zfp628, Carmil3, Il20ra, Cpne1, Tmx3, Micall2, Scgn, Dgkq, Aldh1a3, Plin2, Mrm1, Pgpep1l, Nus1, Mavs, Npas1,
Rnf135, Xdh, Sox5, Fstl5, Igsf5, Xrn1, Zfp276, Sntb1, Cys1, Lhx1, Vegfd, Saxo4, Tyw3, Flt3l, Wipi2, Nkain2, Mastl, Irx2, Hcrtr1, Emx2, Lrrc43, Usp39, Siral2, Glra2, Tubgcp3,
Nhlh2, Setd4, Dand5, Tc2n, Pkd2l1, Irx4, Asb5, Nodal, Rrm2b, Ptk6, CYP2J2, Nol7, Kdm5d, Slc10a4, Ckap4, Atp13a2, Tln1, Ttll9, Rac3, Gpc5, Adam28, Rimklb, B3gnt5, Onecut1, Sncg,
Gprc5c, Cds2, Ttc12, Lin28b, Ceacam20, Drc11, Ism1, Uck1, Rsad2, Tekt1, Rpl35, Irx3, Znrd2, Gtf2e1, Gabpa, Prkra, Batf, Ca9, Ntaq1, Mrpl9, Slc6a2, Or51i2, Trim7, Garin5a, Tmem61,
Nlrc4, Prmt2, Dnajc25, Tmem41a, Gpx3, Pbxip1, Bcam, Sod1, Tns1, Lrrc58, Pnkp, Cept1, Pip5kl1, Tmem87b, Igsf10, Tgfbr2, Cpxm1, Tbc1d9b, Jag2, Snx10, Cd83, Ntsr2, Spaca3, Fndc8, Gatad1,
Sat2, Mcrip1, Disp1, Zfp142, Acaca, Pdcd5, Sostdc1, Xrra1, Cyb561, Pgrmc2, Tmeff1, Adgrg7, C20ORF96, Ghdc, Dync2li1, Rnh1, Ppp2r2d, Hsf5, Csta1, Ghr, Ctbp2, Agr3, Dcdc5, Stx17, C16ORF58,
Grk4, Fgfr1, Rps12, Phb1, Ca5a, Vsig10l, Tada2b, Fabp1, Arhgef15, Dgat1, Dmrta1, Eml2, Prkg2, Rab9b, Rbm11, Lipt2, Insig1, Smad9, Ppil6, C1ORF192, Map3k2, Unc5cl, Ugt2a2, Got1l1, Ddx31,
Mafk, Comtd1, Tph2, Sat1, Rraga, Ebpl, Lin9, Col9a2, Lpcat1, Prodh2, Nsdhl, St8sia4, Gucy2f, Cox16, Slc18a3, Abat, Eogt, Cand2, Fem1b, Grem2, Ubr4, Rwdd2a, Ptpn11, Camp, Tysnd1,
Ccl28, Atg2b, Asb1, Egflam, Mnx1, Wnt2, Pcdhgc4, Dnai3, Calcr, Dsg2, Nhlh1, C9ORF64, En1, Tmprss11a, Ccdc180, Pals2, Psme2, Polr3k, Dnali1, Slc5a7, Sdad1, Amt, Snrpd3, Pcdhb1, Pgm1,
Ubfd1, Pmvk, Panx1, Hmx1, Idh1, Cd63, Spsb1, Tmem132c, Ccdc158, Itfg2, Hcrtr2, Klf6, Rab34, Spata24, Mapk15, Itga8, Cdhr4, Atoh1, Mrpl35, Galnt2, Plac8, Fign, ZNF275

Down-regulated or lower (424):
Apof, Zscan20, Fbxo6, Tesk2, Bnip2, Sfxn2, Rin2, Pdgfd, Nol3, Il2rb, Myom1, Dok3, Ppp1r9b, Fgf5, Sds, Adam11, Hs1bp3, Mpg, Gtsf1l, Mical1, Reep4, C10ORF11, Hsd3b7, Cbx2, Pipox,
Plpp5, Vps37c, OR7C1, Mab21l3, Klf10, Sort1, Gpx6, Duoxa1, Tmprss11f, Zcchc24, Ebp, Bcl2l11, Riok1, Atf7ip2, Laptm5, CST9L, Smg5, Ect2, Or52i2, Cd5, Bnc1, Lhx6, Nlrx1, Sqor, Pxk,
Cdk19, Dpt, Spata1, Nutf2, C5ar1, Or51f2, Kcnh6, Zbtb33, Mrgprx1, Ptpn7, Slc38a11, Acot8, Eaf2, Gda, Egfl6, Slc2a9, Tagln2, Btbd2, Bcdin3d, Asb17, OR8H1, Habp2, Mpzl2, Itgam, Cck,
Lrrc40, Mrgprx2, Sirt5, Zfp422, Ncstn, Lrp4, Zfp426, Slc44a3, Smyd1, Uhrf1, Trpa1, ZNF613, Fmo1, Tmem128, Eif4ebp2, Slc25a34, Orc5, Phf23, Higd1c, C2, Neurl3, Krt36, Sult1b1, Atp10b, Tap1,
Sgk2, UGT2B7, Mrps18c, Eepd1, Mtx1, Tex101, Omd, Zdhhc12, Slc33a2, Neto2, Klk8, Pan3, Vrk2, Or51b6, Plscr1, Gin1, Dctpp1, Cwf19l1, Krt7, Sycn, OR11L1, Hoga1, Cd96, Limk1, Hsd17b2,
Lmbr1, Tcap, Get3, Appbp2, Crem, Hspb1, Prss23, Ldlrap1, Mfap2, Gfpt2, Itgb3bp, Hspb3, Prkcz, Gkn1, Tlr6, Ptges3l, Golga4, Pirb, Mybpc2, Cox10, Eefsec, Ap4m1, Hycc2, Metap2, Atp8b3,
Meltf, Slc25a32, Kif2c, Zcchc9, Sele, Ecsit, Ccdc182, Retsat, Sectm1b, Napepld, Cdh19, Scgb3a2, Tent5d, C1ORF100, Tktl2, Cxcl13, Med7, Adamts13, Tmem221, Mbl2, Trim42, Col4a4, Alpi, Retn, Polr2h,
Cxcl17, Gna15, Slc66a1, Cchcr1, Trp53rkb, Zfp608, Nop16, Clca1, C1ORF123, Epc2, Tipin, Fiz1, Il18, Slc4a1ap, Nusap1, Gpr20, Ssu72, Elp4, Gtf2e2, Ano2, Alg9, Tas2r146-ps1, Satl1, Cnksr1, Tcl1,
Pfas, Parvg, Frzb, Hus1b, Ifrd2, Pah, Ace2, A1cf, Herc6, Mgat1, Cuzd1, Nfyb, Haus1, Rac2, Acot12, Fgd2, Rnaseh2b, Hoxc12, Guca1b, Bet1l, Rlbp1, Xrcc2, Hnf4a, Anpep, Aup1,
Slc12a4, Dcxr, KIAA1751, Ccs, Spz1, Nxnl1, Clca2, Yipf7, Oxgr1, Teddm1a, C10ORF82, Pip, Gdnf, Pou4f3, Nfu1, OR1I1, Lca5l, Cdc20, Htr6, Jmjd8, Psmb8, C11ORF24, Inmt, Farp2, Lair1,
Sirt3, Mgst1, Phospho2, C14ORF79, Cripto, Surf6, Il36g, Extl3, Dmp1, MMP23B, Clec4a2, Rgs16, Or4e2, Icam2, Rnpc3, Plpp2, Sec14l3, Gnrhr, Epo, Gtf3c5, Gabrr1, Plec, Sirpb1a, Rangrf, Il34,
Hgfac, Zbtb8b, Col7a1, Bcl7c, Csnk2a1, Cep290, Vill, Lap3, Adgrf4, C1ORF54, Tmem17, Mfng, ZNF267, Pde6a, Sycp3, Ltf, Upp1, Rab27a, Sertad3, Otoa, Scfd2, Pla2g15, Cd302, Rbm4b, Rasl10a,
Barhl1, Ern1, Lect2, Sgce, Pigw, Cstf2t, Fam171a2, Ccdc154, Vps16, Derl2, Sash3, Csad, Plxnc1, Adi1, Tor1b, Slc5a12, Epsti1, Phtf1, Serpina10, Vma22, Haus7, Map3k13, Fancd2, Peli3, Ppef2,
C14ORF39, Stc1, Dcbld1, Dppa4, Evpl, Cinp, Lrp10, Hrh4, Zdhhc4, Pter, Lyl1, Dppa2, Gsdma, Cog8, Large2, Unc93a, Inf2, ZNF408, C19ORF24, Tmem181a, Cd4, Ccr5, Cpa1, Prr5, Rorb,
Mgam, Tas1r1, Morn2, Zswim5, Oma1, C6ORF15, Tex28, Fam98c, Jund, Ly96, Txndc2, Olfml3, Hscb, Spata2l, Grhl1, Adamts3, Prx, Areg, F10, Dhrs11, Ccn4, Dock4, Hbs1l, Zmat5, Cldn17,
Carm1, Clic5, FUT10, Mypn, Ermap, Bmp2k, Il31ra, Tnfaip8l1, Rcc1, Or13g1, Fbp1, Fezf2, Lyg1, Tdrd3, Cst5, Rcc1l, Fmo2, Icos, Reep6, Golt1a, Hsd17b13, Atad2, Prr11, Tmem202, C11ORF94,
Cryz, Mdfic, Ccdc73, Sdhaf4, UGT1A3, Fam110a, Grap2, Cybrd1, Cwc15, Parp9, Prnd, Rbm39, LOC728637, Nxph2, Pdzk1, Ccdc77, Ung, Tekt5, Hesx1, Pdc, Erbb2, Or2c1, Matn4, C1ORF162
